Organism: Danio rerio
Source: FishEnrichr library Phenotype GeneRIF Predicted zscore
Set type: genes predicted for the term from their co-expression with genes already linked to it

Genes (105):
- actn3a (actinin alpha 3a)
- alcama (activated leukocyte cell adhesion molecule a)
- arxa (aristaless related homeobox a)
- ascl1a (achaete-scute family bHLH transcription factor 1a)
- ascl1b (achaete-scute family bHLH transcription factor 1b)
- bhlhe22 (basic helix-loop-helix family, member e22)
- boc (BOC cell adhesion associated, oncogene regulated)
- cav3 (caveolin 3)
- ccndx (cyclin Dx)
- cdh2 (cadherin 2, type 1, N-cadherin (neuronal))
- cdkn1ca (cyclin dependent kinase inhibitor 1Ca)
- chrnd (cholinergic receptor nicotinic delta subunit)
- col18a1a (collagen type XVIII alpha 1 chain a)
- col4a5 (collagen type IV alpha 5 chain)
- col4a6 (collagen, type IV, alpha 6)
- cxcl12b (C-X-C motif chemokine ligand 12b)
- dbx1b (developing brain homeobox 1b)
- dcaf7 (ddb1 and cul4 associated factor 7)
- dla (deltaA)
- dld (deltaD)
- efemp2a (EGF-like fibulin extracellular matrix protein 2a)
- egfl6 (EGF like domain multiple 6)
- en2a (engrailed homeobox 2a)
- epha4a (eph receptor A4a)
- evx2 (even-skipped homeobox 2)
- ewsr1a (EWS RNA binding protein 1a)
- fezf2 (FEZ family zinc finger 2)
- fgfr2 (fibroblast growth factor receptor 2)
- fras1 (Fraser extracellular matrix complex subunit 1)
- frem3 (Fras1 related extracellular matrix 3)
- fus (FUS DNA/RNA binding protein)
- fzd7a (frizzled class receptor 7a)
- gap43 (growth associated protein 43)
- gatm (glycine amidinotransferase (L-arginine:glycine amidinotransferase))
- gbx2 (gastrulation brain homeobox 2)
- gja2 (gap junction protein, alpha 2)
- gli1 (GLI family zinc finger 1)
- gli2b (GLI family zinc finger 2b)
- greb1 (growth regulating estrogen receptor binding 1)
- gsk3ba (glycogen synthase kinase 3 beta, genome duplicate a)
- her8a (hairy-related 8a)
- hoxb4a (homeobox B4a)
- hoxb8a (homeobox B8a)
- hoxc9a (homeobox C9a)
- hoxd4a (homeobox D4a)
- igf2bp1 (insulin like growth factor 2 mRNA binding protein 1)
- irx4a (iroquois homeobox 4a)
- isl2a (ISL LIM homeobox 2a)
- jam3b (junctional adhesion molecule 3b)
- lamb1a (laminin subunit beta 1a)
- lfng (LFNG O-fucosylpeptide 3-beta-N-acetylglucosaminyltransferase)
- lhx5 (LIM homeobox 5)
- mab21l1 (mab-21-like 1)
- mdka (midkine a)
- meis1b (Meis homeobox 1 b)
- meis3 (myeloid ecotropic viral integration site 3)
- meox1 (mesenchyme homeobox 1)
- myhz2 (myosin, heavy polypeptide 2, fast muscle specific)
- mylpfa (myosin light chain, phosphorylatable, fast skeletal muscle a)
- neurog1 (neurogenin 1)
- ngs (notochord granular surface)
- nkx6-1 (NK6 homeobox 1)
- nkx6-2 (NK6 homeobox 2)
- notch3 (notch receptor 3)
- nr2e1 (nuclear receptor subfamily 2, group E, member 1)
- nr2f1a (nuclear receptor subfamily 2, group F, member 1a)
- nr2f2 (nuclear receptor subfamily 2, group F, member 2)
- olig4 (oligodendrocyte transcription factor 4)
- otpa (orthopedia homeobox a)
- otpb (orthopedia homeobox b)
- otx2b (orthodenticle homeobox 2b)
- pax2a (paired box 2a)
- pax6a (paired box 6a)
- pax6b (paired box 6b)
- pcdh18b (protocadherin 18b)
- pitx3 (paired-like homeodomain 3)
- plod1a (procollagen-lysine, 2-oxoglutarate 5-dioxygenase 1a)
- pou3f2b (POU class 3 homeobox 2b)
- prdm12b (PR domain containing 12b)
- ptch2 (patched 2)
- ptmab (prothymosin alpha b)
- rab11a (RAB11a, member RAS oncogene family)
- rapsn (receptor-associated protein of the synapse, 43kD)
- robo2 (roundabout, axon guidance receptor, homolog 2 (Drosophila))
- sec31a (SEC31 homolog A, COPII coat complex component)
- shox (shox homeobox)
- six3b (SIX homeobox 3b)
- slc6a5 (solute carrier family 6 member 5)
- smo (smoothened, frizzled class receptor)
- smyd1b (SET and MYND domain containing 1b)
- smyhc1 (slow myosin heavy chain 1)
- sox2 (SRY-box transcription factor 2)
- sp9 (sp9 transcription factor)
- sptan1 (spectrin alpha, non-erythrocytic 1)
- stac3 (SH3 and cysteine rich domain 3)
- tfap2a (transcription factor AP-2 alpha)
- tnni2a.4 (troponin I type 2a (skeletal, fast), tandem duplicate 4)
- tnnt2c (troponin T2c, cardiac)
- tnnt3a (troponin T type 3a (skeletal, fast))
- top2b (DNA topoisomerase II beta)
- tox (thymocyte selection-associated high mobility group box)
- vim (vimentin)
- zeb1b (zinc finger E-box binding homeobox 1b)
- zeb2a (zinc finger E-box binding homeobox 2a)
- znf503 (zinc finger protein 503)

Gene list: CaP motoneuron
